GeneRIF Biological Term Annotations
Organism: Homo sapiens
Source: Harmonizome
Statements describing functions of genes distilled from biomedical publications

## mia3
melanoma inhibitory activity family, member 3.  (NCBI Entrez Gene Database, 375056)
Genes: MIA2, MIA3

## ampamediated
Genes: GRIA1, PTEN

## hyperbilirubinaemia
Genes: ABCC2, UGT1A1

## hathct
Genes: PRSS1, PRSS2

## kcnq23
Genes: KCNQ2, KCNQ3

## fenretinideinduced
Genes: BBC3, RARB

## smg9mediated
Genes: SMG1, SMG8

## pctaire
Genes: CCNY, CDK18

## annexins
Genes: ANXA1, ANXA13, ANXA2, ANXA6, S100A10

## hifvegf
Genes: ARNT, HIF1A, VEGFA

## lys703
Genes: PIAS1, STAT1, SUMO1

## nonsod1
Genes: CHMP2B, FUS, OPTN, SOD1, TARDBP

## hyperparathyroidismjaw
Genes: CDC73, FGFR1

## grouchotransducinlike
Genes: TLE5, PTRH2

## activeandrostane
Genes: CYP2B6, NR1I3, SMC1A

## parietalis
Genes: HGF, KISS1, KISS1R, MMP9

## prohepatocyte
Genes: HGF, MET

## cklfsf1
Genes: CMTM1, CMTM2

## pi3kpkbmtor
Genes: AKT1, MTOR, PIK3CG

## foxq1
Genes: FOXQ1, NACC1, NRXN3, RARB, VCAN, ZEB2

## rspo
Genes: RNF43, RSPO1, ZNRF3

## ire1alphamediated
Genes: CD59, EIF2AK3, ERN1, PARP16

## ang2tie2pathway
Genes: ANGPT2, TEK

## pronapsin
Genes: NAPSA, NAPSB

## dtat
Genes: PLAUR, PTPN2, STAT6, UBQLN2

## antrocin
Genes: JAK2, STAT3

## cysgly
Genes: CASP3, GGT1

## wasprelated
Genes: ABI1, TJP1

## hifp4h
Genes: EPAS1, HIF1A, P4HA1, P4HA2, P4HA3

## atmchk2cdc25a
Genes: ATM, CDC25A, CHEK2, MT2A

